# Auranofin

Organism: Homo sapiens
Source: Harmonizome dataset CTD Gene-Chemical Interactions
Set type: chemical
Association: gene-chemical associations by manual literature curation
Measurement: association by literature curation

Genes (35):
- NFKBIA (NFKB inhibitor alpha)
- HMOX1 (heme oxygenase 1)
- IL6ST (interleukin 6 cytokine family signal transducer)
- PTGS2 (prostaglandin-endoperoxide synthase 2)
- IRAK1 (interleukin 1 receptor associated kinase 1)
- GPX1 (glutathione peroxidase 1)
- ITGAM (integrin subunit alpha M)
- CHUK (component of inhibitor of nuclear factor kappa B kinase complex)
- CEBPE (CCAAT enhancer binding protein epsilon)
- CDKN1A (cyclin dependent kinase inhibitor 1A)
- CASP8 (caspase 8)
- MCL1 (MCL1 apoptosis regulator, BCL2 family member)
- IRF3 (interferon regulatory factor 3)
- RELA (RELA proto-oncogene, NF-kB subunit)
- IL1B (interleukin 1 beta)
- HLA-DQA1 (major histocompatibility complex, class II, DQ alpha 1)
- CASP3 (caspase 3)
- NFKBIB (NFKB inhibitor beta)
- PARP1 (poly(ADP-ribose) polymerase 1)
- TBK1 (TANK binding kinase 1)
- ALB (albumin)
- TLR4 (toll like receptor 4)
- TICAM1 (TIR domain containing adaptor molecule 1)
- RB1 (RB transcriptional corepressor 1)
- TXNRD1 (thioredoxin reductase 1)
- IL6 (interleukin 6)
- STAT3 (signal transducer and activator of transcription 3)
- TNF (tumor necrosis factor)
- SLC22A2 (solute carrier family 22 member 2)
- TXNRD2 (thioredoxin reductase 2)
- JAK2 (Janus kinase 2)
- PRDX3 (peroxiredoxin 3)
- BCL2 (BCL2 apoptosis regulator)
- CASP9 (caspase 9)
- HLA-DRB1 (major histocompatibility complex, class II, DR beta 1)

Link: http://ctdbase.org/detail.go?type=chem&acc=D001310
